Organism: Mus musculus
Source: miEAA, NPInter mature

microRNAs (2):
- mmu-miR-128-3p
- mmu-miR-6539

microRNA set: NONMMUG029146
